Gene set: glycine biosynthetic process (GO:0006545)
Species: Drosophila melanogaster
Database: FlyEnrichr library GO Biological Process GeneRIF Predicted zscore
Set type: genes predicted for the term from their co-expression with genes already linked to it

Genes (27):
- alpha-PheRS (Phenylalanyl-tRNA synthetase, alpha-subunit)
- Arp1 (Actin-related protein 1)
- Atg7 (Autophagy-related 7)
- awd (abnormal wing discs)
- beta-PheRS (Phenylalanyl-tRNA synthetase, beta-subunit)
- Brf (Brf RNA polymerase III subunit)
- cathD (cathepsin D)
- Cdk4 (Cyclin-dependent kinase 4)
- Dredd (Death related ced-3/Nedd2-like caspase)
- eIF2gamma (eukaryotic translation initiation factor 2 subunit gamma)
- Fdh (Formaldehyde dehydrogenase)
- GlyRS (Glycyl-tRNA synthetase)
- GNBP3 (Gram-negative bacteria binding protein 3)
- Hrb87F (Heterogeneous nuclear ribonucleoprotein at 87F)
- loj (logjam)
- mth (methuselah)
- Mtpalpha (Mitochondrial trifunctional protein alpha subunit)
- Ns1 (Nucleostemin 1)
- Nurf-38 (Nucleosome remodeling factor - 38kD)
- Pfas (Phosphoribosylformylglycinamidine synthase)
- pll (pelle)
- rumi (rumi)
- rump (rumpelstiltskin)
- sds22 (sds22)
- Sec61alpha (Sec61 alpha subunit)
- Tudor-SN (Tudor staphylococcal nuclease)
- Uba2 (Ubiquitin-like activating enzyme 2)
